Set: MP_DECREASED_FLUID_INTAKE
Species: Mus musculus
Database: MSigDB 2026.2.Mm, Mammalian Phenotype Ontology
Description: reduction in the total amount of fluid taken in over time when compared to the normal state
Exact source: MP:0011942

Members (36):
- Alkal2 (ALK and LTK ligand 2)
- Cyp11b2 (cytochrome P450, family 11, subfamily b, polypeptide 2)
- Opn3 (opsin 3)
- Grm5 (glutamate receptor, metabotropic 5)
- Hnf4g (hepatocyte nuclear factor 4, gamma)
- Ccr2 (C-C motif chemokine receptor 2)
- Drd2 (dopamine receptor D2)
- Slc18a2 (solute carrier family 18 (vesicular monoamine), member 2)
- Arhgap17 (Rho GTPase activating protein 17)
- Trim37 (tripartite motif-containing 37)
- Trib2 (tribbles pseudokinase 2)
- Cisd2 (CDGSH iron sulfur domain 2)
- Ccl2 (C-C motif chemokine ligand 2)
- Aldh2 (aldehyde dehydrogenase 2, mitochondrial)
- Aplnr (apelin receptor)
- Myc (Myc proto-oncogene, bHLH transcription factor)
- Ptger1 (prostaglandin E receptor 1 (subtype EP1))
- Mmp17 (matrix metallopeptidase 17)
- Myh1 (myosin, heavy polypeptide 1, skeletal muscle, adult)
- Phospho1 (phosphatase, orphan 1)
- Gm41261 (predicted gene, 41261)
- Brs3 (bombesin-like receptor 3)
- Mpdz (multiple PDZ domain crumbs cell polarity complex component)
- Ccl3 (C-C motif chemokine ligand 3)
- Cacna1b (calcium channel, voltage-dependent, N type, alpha 1B subunit)
- Trpv4 (transient receptor potential cation channel, subfamily V, member 4)
- Gnas (GNAS complex locus)
- Fundc1 (FUN14 domain containing 1)
- Stub1 (STIP1 homology and U-Box containing protein 1)
- Dnajc30 (DnaJ heat shock protein family (Hsp40) member C30)
- Gria3 (glutamate receptor, ionotropic, AMPA3 (alpha 3))
- Gabra5 (gamma-aminobutyric acid type A receptor subunit alpha 5)
- Trpv1 (transient receptor potential cation channel, subfamily V, member 1)
- Grin1 (glutamate receptor, ionotropic, NMDA1 (zeta 1))
- Adm (adrenomedullin)
- Drd3 (dopamine receptor D3)
